microRNA set: Gm12258
Species: Mus musculus
Database: miEAA, miRTarBase mature

microRNAs (2):
- mmu-miR-190a-5p
- mmu-miR-9-5p
